Organism: Homo sapiens
Source: ChEA3 tissue library, muscle
Content: genes co-expressed with the factor in samples of this tissue

Co-expressed genes (300):
SORL1 IKZF1 PTPRC PIK3CG DOCK2 WDFY4 MYO1F DOCK8 GPR132 RP11-848G14.5 TBXAS1 JAML DENND3 ERN1 FYB1 RBM47 MYO1G RFX2 NAIP SIRPB2 LYN NCKAP1L CCDC88B PLEKHM1P1 SH3BP2
JAK3 HSH2D KIF21B C5AR1 BIN2 NHSL2 APOBR TRIM56 CAMK1D IRF1 AOAH TRAF3IP3 REL IL10RA MIDEAS PSD4 SBF2 LRRTM2 CYP4F3 ADGB MPIG6B MXD1 PIK3R5 ALOX5 SLC11A1
LYST LILRB3 CLEC7A BEST1 TRANK1 CYTH4 MUC21 MCTP2 CD84 FOXP1 TTLL3 ACSM6 GRAP2 LCP1 RUBCNL NFAM1 PLEKHH2 MNT HCLS1 TLCD2 CSF3R VAV1 PRKCB SPATA13 ARHGAP26
CD300E FAM157A ITGAX VPS13B RESF1 FCAR FCN1 DENND2D NBPF9 KMT2A NFAT5 KMT2E DNM1 ARAP2 GPR83 NCF2 IRF4 NCF1 AC079753.4 GATAD1 CR1 FGD3 GSDMB RP11-206L10.2 HCK
TLR1 SLA ADGRE2 PDE3B P2RX4 PTPRE TMPRSS4 LRRC37A4P CD53 KRT26 UVSSA SZT2 INPP5D LETM2 PEAK1 SMCHD1 ARHGAP27 FCRL1 LAPTM5 TSKU FNIP2 TRPM6 NPIPB4 SIRPB1 CYTIP
LAX1 ITGAM KLF6 CD163 KDM6B FCGR2B ANKDD1A APOBEC3A ZNF621 NPIPB5 LCP2 PEBP1P3 CICP27 GAK MS4A7 PLAC8 WHRN ANKRD44 CD180 ADAM28 HAL CXCR2 RP11-631M6.3 TRIM4 TPCN2
SMAD2 CLEC4E FGD2 LHFPL5 ALPK1 ATXN3 TMEM154 IKZF3 RAD17P2 BSPRY RGS18 MAP3K8 PTK2B NBEAL2 PSTPIP1 ARHGAP30 ADAM8 IGSF6 VNN3P CHL1 IL16 P2RX7 CCDC40 TSHZ2 AK3P5
IL18R1 HK3 PIK3AP1 SAMD4B PARP8 TTC28 PHF12 LAIR1 ARAP1 CXCL16 TCF7 RPS20P22 CNKSR3 CHD2 EXOSC6 UGT1A7 ITPRID1 MON2 CEP126 RP11-117N2.2 MAGI2 KLHL6 APOL6 GK5 CLEC12A
AGO3 AMZ2P2 ZNF83 TIGD1 SLC25A37 TLR8 DDHD1 EHMT1 TUBB1 GLULP5 WIPF1 TYRO3 CC2D2A RP1-168P16.3 CCDC149 ABO IPCEF1 GPRC5A ADAM32 CTD-2165H16.3 RABGAP1L CSPG4P12 PIM1 ERN2 DNM1P51
LYZ DMXL2 SMG1P3 GOLGA2P5 ELMO1 PTGER3 ITK EVI2B SPIRE2 ETV6 RNF149 NPL SIN3A KLF4 OR2A7 SHOC1 PELI2 PHYKPL USP36 RAB27A COBLL1 MCL1 CFLAR ST8SIA1 LAT2
RPS16P5 IL2RG SMG1 FLVCR1 POU5F2 CA5B LPP FGR VMP1 PRKAB1 IRAG2 SAMSN1 ZBP1 STARD9 FCGR2C DNAH1 CRTC3 ATG16L2 LY75 CA1 POLR2J3 LILRA6 ACSBG1 NFATC2 NPC1
ERVFRD-1 PTPRS MTND5P24 LILRB2 IL18RAP SYK ENTPD1 RNF175 LRG1 PTAFR SELL ANKMY1 RP11-354B3.1 PLEK KIAA0825 GCNT3 SON TNFSF14 EIF4EP1 PTPN6 ZNF26 C1QTNF6 SLC30A4 SLC37A3 NLRP3

Transcription factor: AKNA (AT-hook transcription factor)
